Regulator: Ncoa2 (nuclear receptor coactivator 2)
Species: Mus musculus
Database: RegNetwork

Targets (6):
Ar, Carm1, Esr1, Mef2c, Myod1, Nrip1
